Cell type: Mpp, Blood
Species: Mus musculus
Database: singleCellBase
Papers: Murine HSCs contribute actively to native hematopoiesis but with reduced differentiation capacity upon aging
Tissue: Blood

Markers, PMID 30561324 (2):
Lin-c-kit, Sca1
